# stress fiber assembly

Organism: Homo sapiens
Source: Gene Ontology annotations
Aspect: biological process
Evidence codes: IBA biological aspect of ancestor; IDA direct assay; IEA electronic annotation; IMP mutant phenotype; ISS sequence or structural similarity

The aggregation, arrangement and bonding together of a set of components to form a stress fiber. A stress fiber is a contractile actin filament bundle that consists of short actin filaments with alternating polarity.

Genes annotated directly (16):
- SORBS1 (sorbin and SH3 domain containing 1): involved in, ISS
- KCTD13 (potassium channel tetramerization domain containing 13): involved in, IMP PMID:19782033
- MYL9 (myosin light chain 9): involved in, IDA PMID:39106863
- PDLIM1 (PDZ and LIM domain 1): involved in, ISS; IEA
- TNFAIP1 (TNF alpha induced protein 1): involved in, IMP PMID:19782033
- SRC (SRC proto-oncogene, non-receptor tyrosine kinase): involved in, IMP (occurs in mammary gland epithelial cell) PMID:24036928
- FHDC1 (FH2 domain containing 1): involved in, IDA PMID:18815276
- ITGB5 (integrin subunit beta 5): involved in, IMP (occurs in mammary gland epithelial cell) PMID:24036928; IBA; IEA
- LUZP1 (leucine zipper protein 1): involved in, IMP PMID:38832964
- PHACTR1 (phosphatase and actin regulator 1): involved in, IMP PMID:22976292; IBA; IEA
- RHOA (ras homolog family member A): involved in, IMP PMID:19782033; IMP PMID:31570889; IBA
- DNM2 (dynamin 2): involved in, ISS
- CUL3 (cullin 3): involved in, IMP PMID:19782033
- ZYX (zyxin): involved in, IMP (occurs in mammary gland epithelial cell; happens during transforming growth factor beta receptor signaling pathway; happens during integrin-mediated signaling pathway) PMID:24036928
- FAM171A1 (family with sequence similarity 171 member A1): involved in, IMP PMID:30312582; IBA
- ARRB1 (arrestin beta 1): involved in, IMP PMID:15611106

Shown not to apply (2):
- ITGB1 (integrin subunit beta 1): involved in, IMP PMID:24036928
- PDCD10 (programmed cell death 10): involved in, IMP PMID:20332113

Identifier: GO:0043149
Parent terms: is a contractile actin filament bundle assembly; is a actomyosin structure organization
